Organism: Bos taurus
Source: Gene Ontology annotations
Aspect: biological process
Evidence codes: IEA electronic annotation; ISS sequence or structural similarity

Genes annotated directly (1):
- IFI6 (interferon alpha inducible protein 6): involved in, ISS

Genes annotated directly: involved in, IEA (8):
CSF2, GATA1, IL1B, KLF4, MAPK7, RIPK1, TERT, UNC5B

GO term: negative regulation of extrinsic apoptotic signaling pathway in absence of ligand
Any process that stops, prevents or reduces the frequency, rate or extent of extrinsic apoptotic signaling pathway in absence of ligand.
Identifier: GO:2001240
Synonyms: negative regulation of extrinsic apoptotic signalling pathway in absence of ligand
Parent terms: is a negative regulation of signal transduction in absence of ligand; is a negative regulation of extrinsic apoptotic signaling pathway; is a regulation of extrinsic apoptotic signaling pathway in absence of ligand
Regulates: negatively regulates extrinsic apoptotic signaling pathway in absence of ligand
